# sarcoplasm

Organism: Homo sapiens
Source: Harmonizome dataset COMPARTMENTS Text-mining Protein Localization Evidence Scores
Set type: cellular component
Association: protein-cellular component associations from automated text-mining of biomedical literature
Measurement: association by text-mining

The cytoplasm of a muscle cell; includes the sarcoplasmic reticulum. (Gene Ontology, GO_0016528)

Genes (247):
DNAH8, PLN, RYR1, CASQ2, CASQ1, RYR2, ATP2A2, ATP2A1, CACNA1S, TRDN, QDPR, ATP11A, CALM3, CALM2, CALM1, SLC8A1, MGAM, SLN, RYR3, FKBP1A, ASPH, PYGB, PYGL, PYGM, NPPA,
JPH2, ATP13A1, SRL, S100A1, MYH6, ATP2A3, CALR, SDF4, DMD, PVALB, ITPR1, SYPL2, JPH1, HRC, ITPR3, LSR, CSN3, JSRP1, STIM1, CAMK2G, CAMK2B, GLE1, OBSCN, INS, DMPK,
CA2, MB, TRPC3, FXYD1, ACE, SOD2, MYBPC1, CAV3, GAPDH, PIK3C2A, CAT, ENO3, TRPC1, CS, TRPC6, ACHE, SRI, PKLR, TPM1, MYLK, ORAI1, PKM, TTN, SLMAP, ACYP2,
ACYP1, COLQ, XG, SNRNP27, NOS3, ADRB1, TFDP3, JPH3, TNNT2, TRPC4, PFKM, ADCY2, GJA1, MTM1, ANK2, EDN1, PLA2G1B, MYL2, ATP2B2, TNPO3, DYSF, PPP1R1A, ZNF80, NPPB, KCNMA1,
SACS, BCHE, ADCY6, CSRP3, GUCY2C, HK1, TNNT1, AK1, ATP2B1, NPR1, KNG1, DHRS7C, NEB, NT5E, TNNI3, CAPN3, CLIC2, ANK1, REXO2, ACP3, ALYREF, ITPR2, RCC2, TMEM38A, SHD,
EDNRA, NFAT5, CACNA1C, AKT1, GZMM, PGAM2, HAX1, PPP1R3A, CALU, ATP2C1, CAV1, TRPM4, CASR, SLITRK1, TPI1, TMEM109, MTMR14, CAST, NOS1, CKM, PLB1, DECR1, DAG1, IGF1, TMEM64,
PTPA, BPIFB3, ALB, MYEF2, BIN1, RPE65, CHERP, GLB1, PDE4A, H6PD, CTSS, ADRB2, BPGM, PGAM1, PRAC1, CSN1S1, CANX, MIP, CACNA2D1, CD38, LSM5, UROC1, FTH1, CA5B, LAMA2,
KAT2B, SCN5A, MFN2, MRPS21, FTL, ACTC1, IGLV2-8, TRPC5, PIK3CG, INPP5A, UCP3, P2RY2, COLEC12, KCNA4, CACNB1, DIO1, DNM2, MYOD1, SGCA, ITGA2, GPX5, TBK1, MYOZ1, GSTM2, GPX4,
ANXA6, VCL, GJB1, REN, RPIA, HCN4, CA1, GPX1, TNFSF13B, GNE, CYBB, AMPD1, NPPC, CACNA1H, ATP2B3, MCAT, HSP90B1, CASP3, CTSB, ACTA1, SGCG, SGCD, CACNG1, FBXO32, GSTA3,
GSTA4, GSTA2, LRRC10, NACA, THRSP, GSTA1, GJD3, TRPM8, TSKU, BAX, ATIC, CABIN1, ATP12A, ATP4A, PRKACA, CACNA1G, MYOM2, MIR181C, ACTG1, MTOR, JMJD6, CTSD
